# caffeoyl-CoA O-methyltransferase activity

Organism: Arabidopsis thaliana
Source: Gene Ontology annotations
Aspect: molecular function
Evidence codes: IDA direct assay; IEA electronic annotation; IMP mutant phenotype

Catalysis of the reaction: S-adenosyl-L-methionine + caffeoyl-CoA = S-adenosyl-L-homocysteine + feruloyl-CoA.

Genes annotated directly (6):
- AT3G47170 (HXXXD-type acyl-transferase family protein): enables, IDA PMID:33519864
- AT4G26220 (S-adenosyl-L-methionine-dependent methyltransferases superfamily protein): enables, IDA PMID:23416302; IMP PMID:23416302; IEA
- AT5G07080 (HXXXD-type acyl-transferase family protein): enables, IDA PMID:33519864
- CCOAMT (caffeoyl-CoA 3-O-methyltransferase): enables, IEA
- CCoAOMT1 (S-adenosyl-L-methionine-dependent methyltransferases superfamily protein): enables, IDA PMID:18547395; IEA
- TSM1 (S-adenosyl-L-methionine-dependent methyltransferases superfamily protein): enables, IDA PMID:18557837; IDA PMID:19077165

Identifier: GO:0042409
Synonyms: caffeoyl CoA:S-adenosyl-L-methionine O-methyltransferase activity; caffeoyl coenzyme A methyltransferase activity; caffeoyl-CoA 3-O-methyltransferase activity
Parent terms: is a O-methyltransferase activity; is a S-adenosylmethionine-dependent methyltransferase activity
